Organism: Pseudomonas aeruginosa PAO1
Source: Gene Ontology annotations
Aspect: molecular function
Evidence codes: IEA electronic annotation

Genes annotated directly (1):
- ltaE: enables, IEA

Further genes annotated to more specific terms (1):
PA0902

GO term: threonine aldolase activity
Catalysis of the reaction: L-threonine = glycine + acetaldehyde.
Identifier: GO:0004793
Synonyms: L-threonine aldolase activity
Parent terms: is a aldehyde-lyase activity
Child terms with annotated genes: L-allo-threonine aldolase activity (2)
